Gene list: cnot2
Organism: Homo sapiens
Source: Harmonizome dataset GeneRIF Biological Term Annotations
Set type: biological term
Association: gene-biological term associations from literature-supported statements describing functions of genes
Measurement: association by literature curation
CCR4-NOT transcription complex, subunit 2. This gene encodes a subunit of the multi-component CCR4-NOT complex. The CCR4-NOT complex regulates mRNA synthesis and degradation and is also thought to be involved in mRNA splicing, transport and localization. The encoded protein interacts with histone deacetylases and functions as a repressor of polymerase II transcription. Alternatively spliced transcript variants have been observed for this gene. [provided by RefSeq, Dec 2010] (NCBI Entrez Gene Database, 4848)

Genes (3):
CNOT2, CNOT3, CNOT1
